Organism: Escherichia coli K-12 MG1655
Source: iModulonDB, dataset modulome
Method: independent component analysis of an RNA expression compendium
Expression variance explained: 0.37%

Member genes:
- mmuP (b0260): S-methyl-L-methionine transporter [Amino acid transport and metabolism]
- mmuM (b0261): homocysteine S-methyltransferase [Amino acid transport and metabolism]
- afuC (b0262): CP4-6 prophage; ABC transporter ATP-binding protein AfuC [Amino acid transport and metabolism]
- insB-2 (b0264): IS1 protein InsB [Replication, recombination and repair]
- yagB (b0266): orphan antitoxin YagB [Function unknown]
- yagE (b0268): CP4-6 prophage; putative 2-keto-3-deoxygluconate aldolase [Amino acid transport and metabolism]
- yagF (b0269): CP4-6 prophage; D-xylonate dehydratase [Amino acid transport and metabolism]
- xynR (b0272): CP4-6 prophage; DNA-binding transcriptional repressor XynR [Transcription]
- argF (b0273): CP4-6 prophage; ornithine carbamoyltransferase ArgF [Amino acid transport and metabolism]
- insA-3 (b0275): IS1 protein InsA [Replication, recombination and repair]
- yagJ (b0276): CP4-6 prophage; protein YagJ [Transcription]
- yagK (b0277): CP4-6 prophage; uncharacterized protein YagK [Function unknown]
- yagL (b0278): CP4-6 prophage; resolvase-like catalytic domain-containing protein YagL [Replication, recombination and repair]
- yagM (b0279): protein YagM
- yagN (b0280): CP4-6 prophage; protein YagN
- intF (b0281): CP4-6 prophage; putative phage integrase [Translation, ribosomal structure and biogenesis]
- yagP (b0282): putative LysR family substrate binding domain-containing protein YagP [Transcription]
- paoD (b0283): molybdenum cofactor insertion chaperone for PaoABC [Post-translational modification, protein turnover,and chaperones]
- yagU (b0287): inner membrane protein that contributes to acid resistance [Function unknown]
- ykgJ (b0288): putative zinc- or iron-chelating domain-containing protein YkgJ [Function unknown]
- ecpE (b0289): putative fimbrial chaperone EcpE [Cell motility]
- ecpD (b0290): fimbrial adhesin EcpD [Function unknown]
- ecpC (b0291): putative fimbrial usher protein EcpC [Cell motility]
- ecpA (b0293): common pilus major subunit [Function unknown]
- ecpR (b0294): DNA-binding transcriptional dual regulator MatA [Transcription]
- ykgL (b0295): uncharacterized protein YkgL
- ykgM (b0296): putative ribosomal protein [Translation, ribosomal structure and biogenesis]
- ykgA (b0300): putative DNA-binding transcriptional regulator YkgA [Transcription]
- rclC (b0301): reactive chlorine species resistance protein C [Function unknown]
- rclB (b0303): hypochlorite stress response protein RclB
- rclA (b0304): putative pyridine nucleotide-disulfide oxidoreductase RclA [Energy production and conversion]
- rclR (b0305): DNA-binding transcriptional activator RclR [Transcription]
- ykgE (b0306): putative lactate utilization oxidoreductase YkgE [Energy production and conversion]
- ykgF (b0307): putative amino acid dehydrogenase with NAD(P)-binding domain and ferridoxin-like domain [Energy production and conversion]
- ykgG (b0308): DUF162 domain-containing lactate utilization protein YkgG [Function unknown]
- ykgH (b0310): uncharacterized protein YkgH
- betA (b0311): choline dehydrogenase [Amino acid transport and metabolism]
- betB (b0312): betaine aldehyde dehydrogenase [Energy production and conversion]
- betI (b0313): DNA-binding transcriptional repressor BetI [Transcription]
- betT (b0314): choline:H(+) symporter [Cell wall/membrane/envelope biogenesis]
- pdeL (b0315): DNA-binding transcriptional activator/c-di-GMP phosphodiesterase PdeL [Transcription]
- yahB (b0316): putative LysR-type DNA-binding transcriptional regulator YahB [Transcription]
- yahC (b0317): uncharacterized protein YahC [Function unknown]
- yahD (b0318): ankyrin repeat-containing protein YahD [Function unknown]
- yahJ (b0324): putative deaminase with metallo-dependent hydrolase domain [Nucleotide transport and metabolism]
- yahK (b0325): aldehyde reductase, NADPH-dependent [Function unknown]
- yahL (b0326): uncharacterized protein YahL
- yahM (b0327): uncharacterized protein YahM
- yahN (b0328): putative amino acid exporter [Amino acid transport and metabolism]
- yahO (b0329): DUF1471 domain-containing protein YahO [Function unknown]
- codA (b0337): cytosine/isoguanine deaminase [Nucleotide transport and metabolism]
- cynR (b0338): DNA-binding transcriptional dual regulator CynR [Transcription]
- mhpR (b0346): DNA-binding transcriptional activator MhpR [Transcription]
- mhpF (b0351): acetaldehyde dehydrogenase (acylating) [Secondary metabolites biosynthesis, transport, and catabolism]
- mhpE (b0352): 4-hydroxy-2-oxovalerate aldolase [Amino acid transport and metabolism]
- yeiP (b2171): elongation factor P family protein [Translation, ribosomal structure and biogenesis]
- yeiR (b2173): zinc-binding GTPase YeiR [Function unknown]
- lpxT (b2174): Kdo2-lipid A phosphotransferase [Lipid transport and metabolism]
- fimB (b4312): regulator for fimA [Transcription]
- yeiW (b4502): PF03692 putative metal-chelating domain-containing protein YeiW [Function unknown]
- ykgO (b4506): putative ribosomal protein [Translation, ribosomal structure and biogenesis]
- ykgR (b4671): putative membrane protein YkgR
- ykgS (b4688): CP4-6 prophage; protein YkgS [Function unknown]
- ykgV (b4729): protein YkgV

iModulon: UC-K12-5 iModulon
Function: Unknown
Category: Unknown
